Organism: Homo sapiens
Source: miEAA, miRBase Seed family mature

microRNAs (4):
- hsa-miR-4723-5p
- hsa-miR-5698
- hsa-miR-6870-5p
- hsa-miR-7111-5p

microRNA set: GGGGGAG
